Organism: Escherichia coli K-12
Source: Gene Ontology annotations
Aspect: molecular function
Evidence codes: IEA electronic annotation

Genes annotated directly (1):
- bluF (blue light- and temperature-regulated antirepressor BluF): enables, IEA

GO term: blue light photoreceptor activity
The function of absorbing and responding to electromagnetic radiation with a wavelength of approximately 400-470nm. The response may involve a change in conformation.
Identifier: GO:0009882
Parent terms: is a photoreceptor activity
